# Ring_stage

Organism: Homo sapiens
Source: Enrichr library Jensen TISSUES
Set type: genes or proteins expressed in a tissue or cell type
Resource: http://tissues.jensenlab.org/

Genes (31):
KRAS MSH2 ALK CHGA NAPSA PIP HSA-MIR-1914-5P HRAS MUC6 KRT20 RNF175 PMS2 KLHL2 MUC5AC ROS1 EGFR ERBB2 MLH1 KRT7 MUC1 CEACAM5 MUC2 EML4 CTNNB1 CDX2
CACNA1G TP53 SRC HSA-MIR-499A-3P HSA-MIR-676-3P CDH1
